# Posterior helix pit

Organism: Homo sapiens
Source: Human Phenotype Ontology gene annotations

Permanent indentation on the posteromedial aspect of the helix that may be sharply or indistinctly delineated.

Genes with this phenotype in their diseases (8):
- GeneID:105259599: Beckwith-Wiedemann syndrome (OMIM:130650)
- GPC3 (glypican 3): Simpson-Golabi-Behmel syndrome type 1 (OMIM:312870)
- KCNQ1 (potassium voltage-gated channel subfamily Q member 1): Beckwith-Wiedemann syndrome (OMIM:130650)
- CDKN1C (cyclin dependent kinase inhibitor 1C): Beckwith-Wiedemann syndrome (OMIM:130650)
- EP300 (EP300 lysine acetyltransferase): Rubinstein-Taybi syndrome due to EP300 haploinsufficiency (OMIM:613684)
- IGF2 (insulin like growth factor 2): Beckwith-Wiedemann syndrome (OMIM:130650)
- SLC32A1 (solute carrier family 32 member 1): developmental and epileptic encephalopathy 114 (OMIM:620774, 1/4)
- KCNQ1OT1 (KCNQ1 opposite strand/antisense transcript 1): Beckwith-Wiedemann syndrome (OMIM:130650)

Identifier: HP:0008523
Synonyms: Ear, posterior helical groove; Ear, posterior helical notch; Helix, posterior pit; Indentation in back of outer ear; Pits in posterior aspect of ear helices
Parent terms: is a Abnormal helix morphology
